RHBDF2 (Homo sapiens): relations recorded in MSigDB transcription factor motif sets

RHBDF2 has its expression controlled by HSF1; MYOD1; TCF3; ZEB1.